# response to thyroid hormone

Organism: Homo sapiens
Source: Harmonizome dataset GO Biological Process Annotations 2015
Set type: biological process

A change in state or activity of a cell or an organism (in terms of movement, secretion, enzyme production, gene expression, etc.) as a result of a thyroid hormone stimulus. (Gene Ontology, GO_0097066)

Genes (15):
- KIT (KIT proto-oncogene, receptor tyrosine kinase)
- GBA1 (glucosylceramidase beta 1)
- MED1 (mediator complex subunit 1)
- HPN (hepsin)
- CTSH (cathepsin H)
- LMO2 (LIM domain only 2)
- AK2 (adenylate kinase 2)
- GAS2L1 (growth arrest specific 2 like 1)
- KLF9 (KLF transcription factor 9)
- GATA1 (GATA binding protein 1)
- CTSS (cathepsin S)
- CTSB (cathepsin B)
- SLC34A1 (solute carrier family 34 member 1)
- CTSL (cathepsin L)
- PPARGC1A (PPARG coactivator 1 alpha)

Link: http://amigo.geneontology.org/amigo/term/GO:0097066
